# Optic Atrophy 14

Organism: Rattus norvegicus
Source: Rat Genome Database disease ontology annotations
Evidence codes: ISO sequence orthology

A disease characterized by adult-onset progressive reduction in visual acuity, with visual field defects progressing from the periphery to the center. Caused by heterozygous mutation in the MIEF1 gene on chromosome 22q13.

Genes annotated directly (1):
- Mief1 (mitochondrial elongation factor 1): ISO from ClinVar; ISO from OMIM

Identifier: DOID:9009065
Synonyms: OPA14
Parent terms: is a Hereditary Optic Atrophies
